Compounds and their targets, Probes & Drugs
Organism: Homo sapiens

PD191121: SCN9A (biochemical pActivity 8.13)
PD189892: SCN9A (biochemical pActivity 8.14)
PD189911: SCN9A (biochemical pActivity 8.15)
PD190997: SCN9A (biochemical pActivity 8.15)
PD191468: SCN9A (biochemical pActivity 8.15)
FUNAPIDE: SCN9A (biochemical pActivity 8.15; cellular pActivity 7.5)
PD191673: SCN9A (biochemical pActivity 8.15; cellular pActivity 8.15)
PD191993: SCN9A (biochemical pActivity 8.15; cellular pActivity 8.15)
PD192169: SCN9A (biochemical pActivity 8.15; cellular pActivity 8.15); SCN5A (biochemical pActivity 7.74; cellular pActivity 7.75)
PD190717: SCN9A (biochemical pActivity 8.16)
PD190479: SCN9A (biochemical pActivity 8.17; cellular pActivity 8.17)
PD191999: SCN9A (biochemical pActivity 8.17; cellular pActivity 8.17)
PD189027: SCN9A (biochemical pActivity 8.17; cellular pActivity 8.81)
PD190996: SCN9A (biochemical pActivity 8.19)
PD190277: SCN9A (biochemical pActivity 8.1; cellular pActivity 8.1)
PD191669: SCN9A (biochemical pActivity 8.1; cellular pActivity 8.1)
PD191801: SCN9A (biochemical pActivity 8.1; cellular pActivity 8.1)
PD191360: SCN9A (biochemical pActivity 8.2)
PD189910: SCN9A (biochemical pActivity 8.21)
PD189915: SCN9A (biochemical pActivity 8.21)
PD192023: SCN9A (biochemical pActivity 8.22); SCN5A (biochemical pActivity 5.72)
PD190995: SCN9A (biochemical pActivity 8.23)
PD191467: SCN9A (biochemical pActivity 8.23)
PD189916: SCN9A (biochemical pActivity 8.24)
PD190611: SCN9A (biochemical pActivity 8.24)
PD190715: SCN9A (biochemical pActivity 8.24)
PD190716: SCN9A (biochemical pActivity 8.24)
PD192013: SCN9A (biochemical pActivity 8.26; cellular pActivity 8.26)
PD190171: SCN9A (biochemical pActivity 8.27)
PD190610: SCN9A (biochemical pActivity 8.28)
PD191466: SCN9A (biochemical pActivity 8.28)
PD190470: SCN9A (biochemical pActivity 8.28; cellular pActivity 8.28)
PD189913: SCN9A (biochemical pActivity 8.29)
PD191239: SCN9A (biochemical pActivity 8.29)
PD191465: SCN9A (biochemical pActivity 8.29)
PD189904: SCN9A (biochemical pActivity 8.31)
PD190728: SCN9A (biochemical pActivity 8.31)
PD189901: SCN9A (biochemical pActivity 8.32)
PD189908: SCN9A (biochemical pActivity 8.32)
PD190617: SCN9A (biochemical pActivity 8.32)
